# Dermatitis, Atopic

Organism: Homo sapiens
Source: Comparative Toxicogenomics Database

Marker or mechanism genes (39):
- ACTL9 (actin like 9): PMID 23042114
- AHR (aryl hydrocarbon receptor): PMID 27869817
- ARTN (artemin): PMID 27869817
- CARD11 (caspase recruitment domain family member 11): PMID 23042114, 28628108
- CCDC80 (coiled-coil domain containing 80): PMID 23042114
- CCL11 (C-C motif chemokine ligand 11): PMID 18249437
- CCL17 (C-C motif chemokine ligand 17): PMID 18249437
- CCL22 (C-C motif chemokine ligand 22): PMID 18249437, 22125604
- CCL24 (C-C motif chemokine ligand 24): PMID 18249437
- CCL5 (C-C motif chemokine ligand 5): PMID 18249437
- CCR3 (C-C motif chemokine receptor 3): PMID 18249437
- CCR5 (C-C motif chemokine receptor 5): PMID 18249437
- CXCL10 (C-X-C motif chemokine ligand 10): PMID 18249437
- CXCR3 (C-X-C motif chemokine receptor 3): PMID 18249437
- CYP1A1 (cytochrome P450 family 1 subfamily A member 1): PMID 27869817
- EMSY (EMSY transcriptional repressor, BRCA2 interacting): PMID 23042114
- FLG (filaggrin): PMID 19349982, 23042114, 23348739, 24061166
- GLB1 (galactosidase beta 1): PMID 23042114
- IFNG (interferon gamma): PMID 18249437, 33274957
- IFNL3 (interferon lambda 3): PMID 22295096
- IL10 (interleukin 10): PMID 18249437
- IL13 (interleukin 13): PMID 18249437, 22355542
- IL1B (interleukin 1 beta): PMID 18249437
- IL23A (interleukin 23 subunit alpha): PMID 33274957
- IL31 (interleukin 31): PMID 18249437
- IL33 (interleukin 33): PMID 18249437
- IL4 (interleukin 4): PMID 11886533, 12230500, 18249437
- IL5 (interleukin 5): PMID 11886533, 18249437, 33274957
- IL6 (interleukin 6): PMID 18249437
- MAPK8 (mitogen-activated protein kinase 8): PMID 24046278
- OVOL1 (ovo like transcriptional repressor 1): PMID 23042114
- PPARA (peroxisome proliferator activated receptor alpha): PMID 18249437
- S100A8 (S100 calcium binding protein A8): PMID 18336422
- SELE (selectin E): PMID 12410700
- SLC11A1 (solute carrier family 11 member 1): PMID 16597321
- TSLP (thymic stromal lymphopoietin): PMID 16880407, 22355542, 23688403, 27869817
- VNN1 (vanin 1): PMID 19322213
- VNN2 (vanin 2): PMID 19322213
- ZNF365 (zinc finger protein 365): PMID 23042114

Therapeutic target genes (1):
- STAT6 (signal transducer and activator of transcription 6): PMID 15306842

Identifier: MESH:D003876
